DGIdb Drug Targets 2026
Organism: Homo sapiens
Source: Harmonizome
Sets of proteins targeted by drugs by data aggregation

## [ALA1,12,AIB3,GLN10,HARG11,TRP14]PTH-(1-14)-NH2
Genes: PTH1R

## MECLIZINE
Genes: HPN, NR1I3, HRH1, CYP2D6, CYP2C9, CYP1A2

## FF-10101
Genes: FLT3, KIT, NRAS

## COMPOUND 7F [PMID: 29283260]
Genes: CHIA

## ALOSETRON
Genes: HTR3A

## CYCLIZINE
Genes: HRH1

## CRX-555
Genes: TLR4

## STREPTOMYCIN SULFATE
Genes: MRPL36, RPSA

## FASIGLIFAM
Genes: FFAR1

## ANTI-TF MONOCLONAL ANTIBODY ALT-836
Genes: F3

## EAI045
Genes: EGFR

## ZINPENTRAXIN ALFA
Genes: NPTX2

## ANILERIDINE
Genes: OPN4, OPRM1

## SERACTIDE ACETATE
Genes: MC2R

## ABX-IL8
Genes: CXCL8

## SCH486757
Genes: OPRL1

## ABT-299
Genes: PTAFR

## COMPOUND 83 [PMID: 23888932]
Genes: GPR35

## SBI-553
Genes: NTSR1

## VB-201
Genes: CD14, TLR2, PTGS1, PTGS2

## INSULIN, PORCINE
Genes: INSR

## DUVELISIB MONOHYDRATE
Genes: PIK3CD, PIK3CG

## TCS-OX2-29
Genes: HCRTR2

## [125I]CCL1 (HUMAN)
Genes: CCR8

## DICLOFENAC EPOLAMINE
Genes: PTGS1, PTGS2

## AZD-5423
Genes: RIPK3, NR3C1

## VITAMIN K3H2
Genes: PPARD, VDR

## [125I]LSD
Genes: HTR5A

## NEUROMEDIN B
Genes: NMBR, GRPR

## SIMENEPAG ISOPROPYL
Genes: PTGER2

